MP_FORELIMB_PARALYSIS
Mus musculus, MSigDB 2026.2.Mm, Mammalian Phenotype Ontology

severe or complete loss of power of voluntary movement in muscles of the forelimb through injury or disease of it or its nerve supply

Exact source: MP:0000756

Members (11):
Atp1b2, Btd, Clcn1, Lbx1, Nkx6-1, Pex10, Pmp22, Trpv4, Uchl1, Ugt8a, Vps54
